Organism: Homo sapiens
Source: DisGeNET, all sources
Class: Neoplastic Process

Score below 0.1, mostly text-mined (10):
CTNNB1, PIK3CA, MYB, PIK3CB, PIK3CD, PIK3CG, SPN, TLE1, TP53, LEF1

Disease: basal cell adenocarcinoma of salivary gland
UMLS: C2243086
